# collagen type XI trimer

Organism: Sus scrofa
Source: Gene Ontology annotations
Aspect: cellular component
Evidence codes: IEA electronic annotation

A collagen heterotrimer containing type XI and type II alpha chains in alpha1(XI) alpha2(XI) alpha1(II) trimers; type XI collagen triple helices associate to form fibrils.

Genes annotated directly (1):
- COL11A1 (collagen type XI alpha 1 chain): part of, IEA

Identifier: GO:0005592
Parent terms: is a fibrillar collagen trimer
